Gene set: Human papillomavirus 178 E1 protein (gene: E1)
Species: Homo sapiens
Database: Enrichr library Virus-Host PPI P-HIPSTer 2020
Set type: human proteins that interact, or are predicted to interact, with a virus or viral protein
Resource: http://phipster.org/

Genes (30):
- FN1 (fibronectin 1)
- LILRB1 (leukocyte immunoglobulin like receptor B1)
- VCAM1 (vascular cell adhesion molecule 1)
- STAT3 (signal transducer and activator of transcription 3)
- ATM (ATM serine/threonine kinase)
- TAP2 (transporter 2, ATP binding cassette subfamily B member)
- RB1 (RB transcriptional corepressor 1)
- YWHAB (tyrosine 3-monooxygenase/tryptophan 5-monooxygenase activation protein beta)
- RBL1 (RB transcriptional corepressor like 1)
- SFN (stratifin)
- BRCA1 (BRCA1 DNA repair associated)
- STAT1 (signal transducer and activator of transcription 1)
- YWHAZ (tyrosine 3-monooxygenase/tryptophan 5-monooxygenase activation protein zeta)
- YWHAQ (tyrosine 3-monooxygenase/tryptophan 5-monooxygenase activation protein theta)
- SQSTM1 (sequestosome 1)
- GRB2 (growth factor receptor bound protein 2)
- RBL2 (RB transcriptional corepressor like 2)
- YWHAH (tyrosine 3-monooxygenase/tryptophan 5-monooxygenase activation protein eta)
- TARS1 (threonyl-tRNA synthetase 1)
- ELAVL1 (ELAV like RNA binding protein 1)
- APP (amyloid beta precursor protein)
- TK1 (thymidine kinase 1)
- SRC (SRC proto-oncogene, non-receptor tyrosine kinase)
- YWHAE (tyrosine 3-monooxygenase/tryptophan 5-monooxygenase activation protein epsilon)
- NPM1 (nucleophosmin 1)
- CSNK2A1 (casein kinase 2 alpha 1)
- TERF2 (telomeric repeat binding factor 2)
- TERF1 (telomeric repeat binding factor 1)
- VCP (valosin containing protein)
- YWHAG (tyrosine 3-monooxygenase/tryptophan 5-monooxygenase activation protein gamma)
